Cell type: Muscle-like cells, Heart
Species: Mus musculus
Database: singleCellBase
Subtypes: Smooth muscle-like cells
Papers: Single-Cell Transcriptome Analyses Reveal Endothelial cells Heterogeneity in Tumors and Changes following Antiangiogenic Treatment
Tissue: Heart

Markers, PMID 29449267 (1):
- Acta2 (actin alpha 2, smooth muscle, aorta)
